BRCA1-B complex
Dictyostelium discoideum, Gene Ontology annotations

A protein complex that contains the BRCA1-BARD1 heterodimer, BACH1 and TopBP1, and binds to DNA during S phase at DNA damage sites.

Identifier: GO:0070532
Parent terms: is a nuclear protein-containing complex
Aspect: cellular component
Evidence codes: IBA biological aspect of ancestor

Genes annotated directly (1):
- cut5 (BRCT domain-containing protein): part of, IBA
